Organism: Homo sapiens
Source: ChEA3 tissue library, brain
Content: genes co-expressed with the factor in samples of this tissue

Co-expressed genes (300):
ASS1P11, NCAPGP2, RP11-315O8.1, PGAM1P12, HNRNPMP1, BANF1P2, RPL31P33, CTC-232H10.1, TPT1P14, OXCT2P1, APOH, ZNF292, ZC3H12A, SLC25A15, TMEM168, DEPDC1, AF277315.13, OR1L6, C1GALT1, CHST4, TPRXL, PEAK1, RP11-618I10.1, AC007387.2, FASTKD2,
FYB1, CCNB2P1, LL0XNC01-240C2.1, RP11-52B19.1, POLR2B, RP11-42O15.2, RP11-662B19.1, CTDSPL2, WFDC11, PPP6R3, RP11-357G3.2, XRRA1, NEDD9, RAE1, HMGN1P10, MMS22L, KCNE3, SLC7A5P1, TMEM161B, IQGAP3, SPDYE1, ZNF791, MTND2P40, ARK2N, FAM204BP,
ARL11, RPS3AP30, CTC-412M14.5, VN1R81P, ACP6, SPDYE21, RP11-286N22.8, ERGIC2, SPDYE2, TPTEP1, DAZAP2, HTR1D, ZNF154, PBRM1, STRN3, XRCC2, CEP170, ARID4B, CALM2P3, RP11-526A4.1, SMUG1, PHIP, RAD52, RO60, PKD1L2,
LCLAT1, AC021876.4, HBP1, CCNT2, ALPK1, HP1BP3, AF011889.5, SDCBPP2, SAR1A, ALG10B, ADAM32, CTD-2116N17.1, ZNF19, CSNK1A1, TMEM33, TMEM236, HNRNPA1P10, SPDYE11, CA5B, POTEB3, ADH4, THUMPD1, SPDYE2B, KRABD2, OPRD1,
GTF2IP7, KMT2E, CTCFL, PTBP2, EIF4E, TIGD1, KCNE4, MYLK3, CCDC169, SNX27, ANKRD10, ZNF716, SLC2A5, CRCP, ACER1, WNK3, TARBP2, IFI30, SHPRH, CHP2, AC098826.5, CX3CR1, KCP, SEC22B, PPP1CB,
GCSAML, RRN3P1, ESR2, TMC2, ARHGAP15, SPDYE16, MRPL42, CFAP69, CCDC38, ANKRD55, LYL1, RP11-484L7.2, ACOXL, ZDHHC20P1, RPL9P32, SPATA6L, ADNP, PRKY, FER1L5, SYT14, INTS6, AKR1B15, ARID2, DNAJC24, CXADR,
TRA2A, HES2, EPPIN, MIER1, CTC-281F24.3, TUBB2BP1, RP11-749H20.3, EFHC1, FCN1, ZNF518A, RCCD1, RP11-849H4.2, BMS1P1, RP1-302G2.5, EMX2, BNIP3L, KIF27, POLN, FBXL4, ZNF543, ZNF562, ZFHX4, POLR2J3, GHSR, CNGB1,
PARGP1, PCDHA4, SPDYE5, GALNTL5, TMEM41B, TMEM256P2, SSR1, TSC22D2, ZNF37A, PIM1, LDHC, NIBAN3, GADL1, TEX11, MOB3A, RP11-263C16.2, KLF3P1, ANKLE1, KCNJ14, SLC22A25, CSPG4P12, NBPF19, SLC14A2, RP11-12A20.7, MKRN2,
SLC39A11, KAT6B, RGS14, SPATA31C1, PARP15, AEBP2, EEF1A1P33, IYD, SUGT1, TMEM216, SKIL, CCDC200, MAP3K13, PAFAH1B2, FEZF2, TCAF2, DMRTA2, ERVW-1, HSD3B7, SACK1F, SULT1C4, STK3, DGCR8, GLTP, GALR1,
PDK1, SEMA3A, RP11-572P18.1, OTX1, AIMP1, GJD4, ACSM2A, PSMC4, UBLCP1, SLCO5A1, PATE4, TMEM182, MTPAP, NCAPG, ANKS4B, MARCHF6, RP11-403I13.4, CATIP, TNFRSF11B, ACSM2B, BAZ2B, ZNF121, RP11-586D19.1, EIF1AD, TEX35,
ARID1B, C2orf76, RPL7, SPTLC3, ZNF638, RP11-9J18.1, ANKRD30BP2, INO80D, BCHE, TMEM192, OR5BK1P, KIR3DX1, ARRDC3, LDHAL6CP, RBPJ, NXNL2, BLACE, ANKRD36BP2, BMS1P7, FZD8, TBL1XR1, LINC02898, AC009060.1, TCERG1, SFT2D2,
AC007389.1, CFAP107, HNRNPA1P26, TMEM212, TOB1, RP11-550F7.1, ACOT11, TCTN2, RANBP17, DPYSL2, ZNF674, TRIM59, PAN3, PHTF2, SLC44A4, RP11-100G15.10, ARF6, HTN1, TMPRSS4, UGT2A1, MTF2, LINC01347, RHOXF2, PDCD4, SRSF3

Transcription factor: ZNF550 (zinc finger protein 550)
